Organism: Homo sapiens
Source: miEAA, miRTarBase mature

microRNAs (102):
hsa-miR-103a-3p, hsa-miR-10a-5p, hsa-miR-1237-3p, hsa-miR-1248, hsa-miR-1249-5p, hsa-miR-1275, hsa-miR-1276, hsa-miR-1305, hsa-miR-1322, hsa-miR-15a-5p, hsa-miR-15b-5p, hsa-miR-16-5p, hsa-miR-18a-5p, hsa-miR-18b-5p, hsa-miR-1908-5p, hsa-miR-195-5p, hsa-miR-211-3p, hsa-miR-3153, hsa-miR-3180, hsa-miR-3180-3p, hsa-miR-3196, hsa-miR-3529-3p, hsa-miR-3612, hsa-miR-3908, hsa-miR-3925-3p,
hsa-miR-424-5p, hsa-miR-4261, hsa-miR-4305, hsa-miR-4311, hsa-miR-4328, hsa-miR-4443, hsa-miR-4447, hsa-miR-4466, hsa-miR-4472, hsa-miR-4481, hsa-miR-4510, hsa-miR-4525, hsa-miR-4640-5p, hsa-miR-4648, hsa-miR-4665-5p, hsa-miR-4681, hsa-miR-4706, hsa-miR-4723-5p, hsa-miR-4726-5p, hsa-miR-4735-3p, hsa-miR-4745-5p, hsa-miR-4749-5p, hsa-miR-4777-5p, hsa-miR-4779, hsa-miR-4787-5p,
hsa-miR-4802-5p, hsa-miR-497-5p, hsa-miR-5010-5p, hsa-miR-5187-5p, hsa-miR-518d-5p, hsa-miR-518e-5p, hsa-miR-518f-5p, hsa-miR-519a-5p, hsa-miR-519b-5p, hsa-miR-519c-5p, hsa-miR-520c-5p, hsa-miR-522-5p, hsa-miR-523-5p, hsa-miR-526a-5p, hsa-miR-548c-3p, hsa-miR-5698, hsa-miR-583, hsa-miR-589-3p, hsa-miR-6127, hsa-miR-6129, hsa-miR-6130, hsa-miR-6133, hsa-miR-615-3p, hsa-miR-625-5p, hsa-miR-650,
hsa-miR-6502-3p, hsa-miR-663a, hsa-miR-6730-5p, hsa-miR-6733-5p, hsa-miR-6739-5p, hsa-miR-675-5p, hsa-miR-6753-5p, hsa-miR-6762-5p, hsa-miR-6787-5p, hsa-miR-6797-5p, hsa-miR-6816-5p, hsa-miR-6825-5p, hsa-miR-6827-5p, hsa-miR-6838-5p, hsa-miR-6845-5p, hsa-miR-6868-3p, hsa-miR-6870-5p, hsa-miR-7106-5p, hsa-miR-7111-5p, hsa-miR-744-5p, hsa-miR-765, hsa-miR-766-3p, hsa-miR-92a-2-5p, hsa-miR-92a-3p, hsa-miR-92b-3p,
hsa-miR-92b-5p, hsa-miR-98-5p

microRNA set: GATAD2A
